GO term: pyrimidine nucleoside transport
Species: Xenopus tropicalis
Database: Gene Ontology annotations
Description: The directed movement of a pyrimidine nucleoside, a pyrimidine base covalently bonded to a ribose or deoxyribose sugar, into, out of or within a cell, or between cells, by means of some agent such as a transporter or pore.
Identifier: GO:0015864
Parent terms: is a nucleoside transport
Child terms with annotated genes: uridine transmembrane transport (2)
Aspect: biological process
Evidence codes: IBA biological aspect of ancestor

Genes annotated directly (1):
- slc28a3 (solute carrier family 28 (concentrative nucleoside transporter), member 3): involved in, IBA

Further genes annotated to more specific terms (2):
- slc29a2 (solute carrier family 29 (equilibrative nucleoside transporter), member 2)
- slc29a1 (solute carrier family 29 member 1 (Augustine blood group))
